GO0005138 interleukin 6 receptor binding
Homo sapiens, miEAA, miRWalk GO mature

microRNAs (18):
hsa-miR-26a-5p, hsa-miR-21-5p, hsa-miR-192-5p, hsa-miR-215-5p, hsa-miR-26b-5p, hsa-miR-615-3p, hsa-miR-1-3p, hsa-miR-590-3p, hsa-miR-335-5p, hsa-miR-124-3p, hsa-miR-365a-3p, hsa-miR-145-5p, hsa-let-7a-5p, hsa-miR-155-5p, hsa-miR-122-5p, hsa-miR-23a-3p, hsa-miR-98-5p, hsa-miR-92a-3p
